# ABCA4-related retinopathy

Organism: Homo sapiens
Source: GenCC gene-disease validity submissions

Genes (1):
- ABCA4 (ATP binding cassette subfamily A member 4): definitive (autosomal recessive, ClinGen) PMID:9054934 PMID:9092582; strong (autosomal recessive, PanelApp Australia) PMID:9054934 PMID:16103129

Identifier: MONDO:0800406
